# ankyrin-B-related cardiac arrhythmia

Organism: Mus musculus
Source: Alliance of Genome Resources disease annotations
Evidence codes: IEA electronic annotation; TAS traceable author statement

A heart disease characterized by a broad spectrum of cardiac arrhythmias including; bradycardia, sinus arrhythmia, delayed conduction/conduction block, idiopathic ventricular fibrillation, and catecholaminergic polymorphic ventricular tachycardia that has material basis in heterozygous mutation in the ANK2 gene on chromosome 4q25-q26.

Associated genes (1):
- Ank2 (ankyrin 2, brain): implicated, TAS (Ank2<em1Melr>) PMID:37182735 | implicated via orthology, IEA based on ANK2 (Hsa)

Identifier: DOID:0111700
Synonyms: ANK2-RELATED DISORDER; ankyrin-B syndrome
Parent terms: is a autosomal dominant disease; is a Cardiac Arrhythmias
